Gene list: PMC2727921__F1
Species: Homo sapiens
Database: Harmonizome dataset PFOCR Pathway Figure Associations 2023
Description: Genetic polymorphisms, their allele combinations and IFNB treatment response in Irish multiple sclerosis patients (Pathway Figure Optical Character Recognition, )
Study: PMC2727921
Link: https://pfocr.wikipathways.org/figures/PMC2727921__F1.html
Set type: pathway

Genes (23):
- CASP3 (caspase 3)
- CASP7 (caspase 7)
- DUSP1 (dual specificity phosphatase 1)
- EBI3 (Epstein-Barr virus induced 3)
- GBP1 (guanylate binding protein 1)
- IFNAR1 (interferon alpha and beta receptor subunit 1)
- IFNGR1 (interferon gamma receptor 1)
- IFNGR2 (interferon gamma receptor 2)
- IL10RA (interleukin 10 receptor subunit alpha)
- IL10RB (interleukin 10 receptor subunit beta)
- IL12RB1 (interleukin 12 receptor subunit beta 1)
- IL12RB2 (interleukin 12 receptor subunit beta 2)
- IL23R (interleukin 23 receptor)
- IL27 (interleukin 27)
- IRF9 (interferon regulatory factor 9)
- JAK2 (Janus kinase 2)
- LEP (leptin)
- PIAS1 (protein inhibitor of activated STAT 1)
- PNPT1 (polyribonucleotide nucleotidyltransferase 1)
- PRKCA (protein kinase C alpha)
- STAT1 (signal transducer and activator of transcription 1)
- STAT2 (signal transducer and activator of transcription 2)
- TYK2 (tyrosine kinase 2)
